# Axenfeld anomaly ORPHA:98978

Organism: Homo sapiens
Source: Enrichr library Orphanet Augmented 2021
Set type: genes associated with a disease
Resource: http://www.orphadata.org/

Genes (102):
AJUBA, AMOTL2, ANTXR1, ARSJ, BCAR1, CAP2, CAV1, CAVIN1, CCN1, CCN2, CCND1, CD276, CDR2L, CHST3, COL12A1, DAB2IP, DKK1, DOCK1, EGFR, ENAH, EPHA2, FAT1, FERMT2, FJX1, FKBP10,
FKBP9, FOXC1, FOXD1, FRMD6, FZD7, GATA6, GLI2, GNA11, GNG12, GPC1, GPX8, HOXA11, HOXC10, HOXC6, HOXC8, HOXC9, HOXD8, ID1, KAZALD1, KIF7, KIRREL1, KITLG, LAMB1, LAMC1, LARP6,
LRIG3, LYPD6, MET, MID1, MYO1B, NCKAP1, NR2F2, NXN, PACSIN3, PARVA, PCGF2, PITX2, PLCD3, PLS3, PPIC, PTPN14, PTPN21, PTPRF, PTPRU, RAI14, RBFOX2, RHBDF1, RND3, S100A16, SCARA3,
SEMA3F, SERPINH1, SERTAD4, SH3BP4, SH3D19, SIX1, SIX2, SIX4, SIX5, SNAI2, SNX7, STC2, SYDE1, TANC1, TBX3, TEAD1, TEAD3, TEAD4, TENM3, TFAP2A, TJP1, TMEM54, TPBG, UACA, WWTR1,
YAP1, ZNF503
